Organism: Homo sapiens
Source: Enrichr library Orphanet Augmented 2021
Set type: genes associated with a disease
Resource: http://www.orphadata.org/

Genes (102):
ACSBG1, ADGRA1, AGBL4, ALDH1L1, ANKS1B, APOD, AQP4, ATP13A4, ATP13A5, BBOX1, BCAS1, C11orf97, CA10, CACNA1D, CACNG3, CBLN4, CFAP43, CFAP90, CHL1, CHRM1, CIMIP6, CNDP1, CPNE6, CX3CL1, DGKB,
DIPK1C, DIRAS2, DLG2, DNAH7, DNAH9, DPP6, DSCAML1, ERBB4, ERICH3, FAIM2, FAM107A, FOXI1, FRMPD2, GABRA1, GABRB2, GABRG1, GFAP, GPR37L1, GRIA2, GRM5, GRM7, HEPACAM, HHATL, HTR5A, HYDIN,
HYDIN2, ITGB8, KCNC2, KCNJ10, KCNJ16, KCNJ9, KNCN, LGI1, LGI3, MAG, MAPK10, MEPE, MMD2, MOBP, MOG, MT3, NDRG2, NEUROD6, NPAS3, NR2E1, NTRK2, NTSR2, NWD1, OMG, OPALIN,
PMP2, PRR18, PTPRT, SCD5, SCN1A, SCN2B, SLC15A2, SLC1A2, SLC22A24, SLC22A6, SLC22A8, SLC24A2, SLC26A4, SLC39A12, SLC5A8, SLC60A1, SLITRK2, SOX10, SPARCL1, SRGAP3, STAC2, TBR1, TCEAL6, TEX26, TNR,
VWA3A, ZNF804B

Gene set: Pendred syndrome ORPHA:705
